T cell apoptotic process
Mus musculus, Gene Ontology annotations

Any apoptotic process in a T cell, a type of lymphocyte whose defining characteristic is the expression of a T cell receptor complex.

Identifier: GO:0070231
Synonyms: programmed cell death of T cells by apoptosis; T lymphocyte apoptosis; T-cell apoptosis; T-lymphocyte apoptosis
Parent terms: is a lymphocyte apoptotic process
Child terms with annotated genes: activation-induced cell death of T cells (6); thymocyte apoptotic process (5)
Aspect: biological process
Evidence codes: IDA direct assay; IEA electronic annotation; IMP mutant phenotype; ISO sequence orthology

Genes annotated directly (10):
- Kdelr1 (KDEL (Lys-Asp-Glu-Leu) endoplasmic reticulum protein retention receptor 1): acts upstream of or within, IMP PMID:26438836
- Bcl10 (B cell leukemia/lymphoma 10): acts upstream of or within, IDA PMID:10753917
- Ebf4 (early B cell factor 4): involved in, IEA; ISO
- Fasl (Fas ligand): involved in, IEA; ISO
- Colgalt2 (collagen beta(1-O)galactosyltransferase 2): acts upstream of or within, IMP PMID:30355948
- Ripk1 (receptor (TNFRSF)-interacting serine-threonine kinase 1): involved in, IMP PMID:21876153
- Siva1 (SIVA1, apoptosis-inducing factor): involved in, ISO
- Lmbr1l (limb region 1 like): involved in, IMP PMID:31073040
- Lipa (lipase A, lysosomal acid type): acts upstream of or within, IMP PMID:19179613
- Cyrib (CYFIP related Rac1 interactor B): acts upstream of or within, IMP PMID:39158947

Shown not to apply (1):
- Bcl10 : acts upstream of or within, IMP PMID:11163238

Further genes annotated to more specific terms (10):
Dnaja3 Fas Dffa Rps6 Bak1 Bcl2l11 Il2ra Bax Gli3 Akt1
